# metallopeptidase activity (GO:0008237)

Organism: Caenorhabditis elegans
Source: WormEnrichr library GO Molecular Function AutoRIF
Set type: genes linked to the term through PubMed papers that mention both

Genes (14):
- AC3.5 (Aminopeptidase;Aminopeptidase-like protein AC3.5)
- alfa-1 (ALS/FTD Associated gene homolog)
- anp-1 (Aminopeptidase)
- dpy-31 (Zinc metalloproteinase dpy-31)
- emb-9 (Collagen alpha-1(IV) chain)
- fbl-1 (Fibulin-1)
- gale-1 (UDP-glucose 4-epimerase)
- gon-1 (A disintegrin and metalloproteinase with thrombospondin motifs gon-1;Peptidase M12B domain-containing protein)
- ltah-1.1 (Aminopeptidase ltah-1.1)
- ltah-1.2 (Peptidase M1 leukotriene A4 hydrolase/aminopeptidase C-terminal domain-containing protein)
- madd-4 (Protein madd-4)
- pat-3 (Integrin beta pat-3)
- unc-40 (Netrin receptor unc-40)
- Y67D8C.9 (Aminopeptidase)
